# toll-like receptor 4 signaling pathway

Organism: Rattus norvegicus
Source: Gene Ontology annotations
Aspect: biological process
Evidence codes: IBA biological aspect of ancestor; IEA electronic annotation; ISO sequence orthology

The series of molecular signals initiated by a ligand binding to toll-like receptor 4.

Genes annotated directly (7):
- Cd14 (CD14 molecule): involved in, IBA; ISO
- Ecsit (ECSIT signaling integrator): involved in, IBA; IEA; ISO
- Irak1 (interleukin-1 receptor-associated kinase 1): acts upstream of or within, ISO | involved in, IBA
- Myd88 (MYD88, innate immune signal transduction adaptor): involved in, IBA; IEA; ISO
- Nfkbia (NFKB inhibitor alpha): acts upstream of or within, ISO | involved in, ISO
- Tlr4 (toll-like receptor 4): acts upstream of or within, ISO | involved in, IBA; ISO
- Tril (TLR4 interactor with leucine-rich repeats): involved in, IBA; IEA; ISO

Genes annotated directly: involved in, ISO (13):
Lyn Ap3b1 Ticam2 Tirap Tnip3 Oas1a Nmi Traf6 Scimp Ly96 Hmgb1 Rela Ticam1

Genes annotated directly: involved in, IEA; ISO (8):
- Chuk (component of inhibitor of nuclear factor kappa B kinase complex)
- Irak2 (interleukin-1 receptor-associated kinase 2)
- Irf3 (interferon regulatory factor 3)
- Map3k7 (mitogen activated protein kinase kinase kinase 7)
- Pik3ap1 (phosphoinositide-3-kinase adaptor protein 1)
- S100a14 (S100 calcium binding protein A14)
- Tbk1 (TANK-binding kinase 1)
- Traf3 (Tnf receptor-associated factor 3)

Genes annotated directly: acts upstream of or within, ISO (5):
Tmem126a, Naglu, Ripk2, C1qtnf4, Letmd1

Shown not to apply (1):
- Lgals5 (galectin 5): involved in, ISO

Further genes annotated to more specific terms (3):
- Lrrfip2 (LRR binding FLII interacting protein 2)
- Prkce (protein kinase C, epsilon)
- Rab11fip2 (RAB11 family interacting protein 2)

Identifier: GO:0034142
Synonyms: TLR4 signaling pathway; toll-like receptor 4 signalling pathway
Parent terms: is a cell surface toll-like receptor signaling pathway
Child terms with annotated genes: MyD88-dependent toll-like receptor 4 signaling pathway (1); TIRAP-dependent toll-like receptor 4 signaling pathway (1); TRAM-dependent toll-like receptor 4 signaling pathway (3)
